# mmu-miR-758-3p

Organism: Mus musculus
Source: Enrichr library miRTarBase 2017
Set type: experimentally supported targets of a microRNA
Resource: http://mirtarbase.mbc.nctu.edu.tw/

Genes (241):
Unc13c ZNF644 Fgfr2 Cd164 Rspry1 Ptch1 Ap1s2 Golm2 Ctss Ccnd1 Rhoq Mical3 Dab1 Grm4 Crlf2 Oxr1 Ocrl Msi2 Mtmr12 Camk1d Ank3 Zfhx3 Myo5a Lancl2 Grb10
Xpr1 Slc20a2 Hdac6 Niban1 Rgs5 Trak1 Arl5b Enox1 Slc2a13 Htr5a Bptf Pip4k2c Gabrb2 Skida1 Smarcc1 Ugt8a Vat1l Kcnh7 Prrc2b Maneal Zbtb18 Brsk2 Nrip1 Map2k4 CXORF56
Dact1 Sacm1l Map2k1 Atf2 Cbfa2t2 Dhcr24 Ddah1 Dlg2 Itga4 Rpap2 Wnt7a Tmem242 Pkia Tnr Irs1 ZNF362 N4bp1 Shisa7 Meig1 Ubqln4 Zhx3 Susd6 Papola Kcnmb4 Ankrd11
Gpr158 Tmtc1 Zfp664 Rnf144a Abca1 Xkr7 Klhl18 Nrcam Add1 Plp1 Pan3 Ptgfrn Ptprg Kbtbd11 Tmem8b Tmem245 Foxk1 Gmfb Fads2 Zfp36l2 Abr Cep120 Slc6a1 Ap1g1 C15ORF41
Cecr2 Capza2 Stxbp1 Slc24a2 Rhot1 Fam78b Zcchc9 Slc35f3 Bahcc1 Dtna Rere Mprip Fnbp1 Lancl1 Bmp6 Golm1 Eps15 Nrxn1 Nhsl1 Pdk3 Guf1 Rbm12 Glud1 Gnl3l Spry1
Foxg1 Pgrmc1 Efcab14 Aldh7a1 Ldb2 Atp11c Camta1 Zc2hc1a Fras1 Fam171a1 Nav1 Vamp4 Tpx2 Syt4 Elavl1 Col19a1 Rgma Igf1r Eea1 Ctdsp2 Ildr2 Sertad2 L1cam Ctu1 Bnip3l
Mgll Sos1 Otud7b Cbx5 Tomm70a Lzts3 N4bp2l2 Cflar Cdr2l Il7r Spryd4 Slitrk6 Itgb8 Tbc1d30 Prkd3 Rab8b Rapgef6 Kif5a Fat1 Slc30a10 Asap3 Mbnl1 Rph3a Acadsb Snrpb2
Tmem278 Ttc3 Tnc Miga1 Prnp Kif1b Trp53i11 Rap1b Gria1 Shank2 Cx3cl1 C15ORF39 Lcor Zgpat Qki Pou3f4 Mtus2 Pclo Magi2 Crebzf Kcnv1 Adam23 Jakmip2 Phkb Creg2
Ankrd12 Entpd5 Tia1 Ctps2 Zeb1 Glul Ddx3y Man1b1 Myo6 Plpp3 Syt11 Nucks1 Naaa Cdc27 Camk2a Kdm6a Rbm26 Mal2 Cacna1b Mfhas1 Pds5b Rtn4 Erc2 Entpd7 Cfl2
Fam120c Tmx1 Cpeb2 Rcn2 Nsd1 Arid4b Cacna1e Slc9a8 Slc4a10 Nf1 Khsrp Reep3 Frmpd4 Plxna2 Daam1 Pi4kb
